Organism: Homo sapiens
Source: miEAA, NPInter precursor

microRNAs (1):
hsa-mir-448

microRNA set: SCGB2B3P
